Organism: Homo sapiens
Source: DisGeNET, all sources
Class: Disease or Syndrome

Score 0.1 to 0.3 (1):
ERVK-6

Score below 0.1, mostly text-mined (118):
ERVK-32, IFNB1, RAF1, CCL2, PTPN11, IVNS1ABP, TLR7, AMFR, CCR5, TNF, CCR2, CSF2, IL1B, IL6, CCL5, ERVW-1, ERVK-20, ACTB, ATF3, CD40LG, HSPA5, IFNA1, IFNA13, IFNG, CXCL10,
PLAAT4, STAT1, RIGI, ROBO3, NLRP3, MIR146A, MIR15B, MIR301A, ACHE, ATF4, BCL2, BST2, CASP4, CAV1, DDIT3, DDT, DDX3X, DHX9, HBEGF, ELAVL2, EPHB2, CXCR3, GRIN2B, HLA-DRB1, AGFG1,
DNAJA1, HSPA4, HSP90AB1, HSPD1, ICAM1, IL10, ILF2, IRF1, ITGAM, ITGAX, ITGB3, KPNA4, KRAS, LAMC2, LSAMP, CAPRIN1, MYD88, NEDD4, NPM1, PF4, MAPK1, RAB5A, RNASE3, CCL3, CXCL11,
TLR3, VIM, XBP1, ARHGEF5, RAB11A, TIMELESS, SOCS3, MYOM2, SOCS6, DNAJB6, ACTR2, PAK4, CHEK2, DDX42, ATF6, ANGPTL2, CLEC5A, HAVCR1, LAMP3, AGO2, SPCS1, CD274, SOCS7, HSPA14, DDX56,
RNF125, CCDC88A, NKRF, AICDA, IFIH1, ZC3H12A, SESN2, TSLP, IL33, RSAD2, MLKL, PPP1R42, STING1, MIR19B1, MIR29B1, MIR29B2, MIR432, MIR374B

Disease: Japanese Encephalitis
UMLS: C0014057
